Organism: Homo sapiens
Source: Enrichr library BioPlex 2017
Set type: proteins that physically interact with the named protein or belong to its complex
Resource: http://bioplex.hms.harvard.edu/

Genes (13):
BTRC, CAPZA2, CNOT11, CNOT7, GADD45B, GPBP1L1, KLKB1, MMP7, NANOS2, RIBC1, TEX13A, TOB1, WRAP73

Gene list: CNOT2
